GO term: spinal cord motor neuron cell fate specification
Species: Canis lupus familiaris
Database: Gene Ontology annotations
Description: The process in which a cell becomes capable of differentiating autonomously into a motor neuron in an environment that is neutral with respect to the developmental pathway.
Identifier: GO:0021520
Parent terms: is a neuron fate specification; part of spinal cord motor neuron differentiation
Aspect: biological process
Evidence codes: IBA biological aspect of ancestor; IEA electronic annotation

Genes annotated directly (1):
- MNX1 (motor neuron and pancreas homeobox 1): involved in, IEA; IBA
